Organism: Homo sapiens
Source: Probes & Drugs

Targets (5):
- FBXO3 (F-box protein 3): biochemical pActivity 4.75
- CSNK2A2 (casein kinase 2 alpha 2): biochemical pActivity 5.9
- KDM4E (lysine demethylase 4E): biochemical pActivity 4.5
- CSNK2A1 (casein kinase 2 alpha 1): biochemical pActivity 5.9
- CSNK2B (casein kinase 2 beta): biochemical pActivity 5.9

Compound: PD218563
